Compounds and their targets, Probes & Drugs
Organism: Homo sapiens

PD091126: SRC (biochemical pActivity 5.49); ABL1 (biochemical pActivity 6.7)
PD188933: SRC (biochemical pActivity 5.54)
PD091152: SRC (biochemical pActivity 5.54); ABL1 (biochemical pActivity 5.32); ADORA1 (cellular pActivity 6.0)
PD080897: SRC (biochemical pActivity 5.54); ABL1 (biochemical pActivity 7.05)
PD091090: SRC (biochemical pActivity 5.55); ABL1 (biochemical pActivity 6.57)
PD091104: SRC (biochemical pActivity 5.59); ABL1 (biochemical pActivity 6.06)
PD091110: SRC (biochemical pActivity 5.59); ABL1 (biochemical pActivity 6.28)
PD091148: SRC (biochemical pActivity 5.62)
AP-21733: SRC (biochemical pActivity 5.68)
Y-c[D-Pen-D-(2')Nal-GSFC]KR-NH2: SRC (biochemical pActivity 5.68)
PD082885: SRC (biochemical pActivity 5.68); CDK1 (biochemical pActivity 4.8); EGFR (biochemical pActivity 7.58; cellular pActivity 5.82)
BAS-4844343: SRC (biochemical pActivity 5.72)
PD188934: SRC (biochemical pActivity 5.75)
PD091150: SRC (biochemical pActivity 5.77); ABL1 (biochemical pActivity 5.92); ADORA1 (cellular pActivity 5.7)
PD091098: SRC (biochemical pActivity 5.79); ABL1 (biochemical pActivity 5.85)
PD091118: SRC (biochemical pActivity 5.79); ABL1 (biochemical pActivity 6.52)
Y-c[D-Pen-(2')Nal-GSFC]KR-NH2: SRC (biochemical pActivity 5.8); LCK (biochemical pActivity 4.3)
PD188935: SRC (biochemical pActivity 5.82)
PD091120: SRC (biochemical pActivity 5.82); ABL1 (biochemical pActivity 6.41)
PD091140: SRC (biochemical pActivity 5.85); ABL1 (biochemical pActivity 6.4)
Pyrrolo[2,3-b]pyridine derivative 4: SRC (biochemical pActivity 5.85); ABL1 (biochemical pActivity 6.78)
pYEEI: SRC (biochemical pActivity 5.88)
PD091122: SRC (biochemical pActivity 5.88); ABL1 (biochemical pActivity 6.4)
BAS-450225: SRC (biochemical pActivity 5.89)
ICX5609218: SRC (biochemical pActivity 5.92)
PD092076: SRC (biochemical pActivity 5.94); ABL1 (biochemical pActivity 6.04)
ICX5609073: SRC (biochemical pActivity 6.0)
BAS-01047341: SRC (biochemical pActivity 6.0)
PD188931: SRC (biochemical pActivity 6.0)
BAS-01373578: SRC (biochemical pActivity 6.0); ABL1 (biochemical pActivity 5.3)
BAS-01047655: SRC (biochemical pActivity 6.05)
PD091102: SRC (biochemical pActivity 6.09); ABL1 (biochemical pActivity 6.5)
PD091987: SRC (biochemical pActivity 6.25); ABL1 (biochemical pActivity 6.78)
Y-c[D-Pen-(3,5-diI)Tyr-GSFC]KR-NH2: SRC (biochemical pActivity 6.27); LCK (biochemical pActivity 4.96)
WAY-277028: SRC (biochemical pActivity 6.28); ABL1 (biochemical pActivity 6.65)
PD091106: SRC (biochemical pActivity 6.29); ABL1 (biochemical pActivity 7.0)
BAS-00387275: SRC (biochemical pActivity 6.3); ABL1 (biochemical pActivity 5.6)
BAS-00387328: SRC (biochemical pActivity 6.3); ABL1 (biochemical pActivity 6.1)
PD091082: SRC (biochemical pActivity 6.3); ABL1 (biochemical pActivity 6.28)
PD091144: SRC (biochemical pActivity 6.3); ABL1 (biochemical pActivity 6.4)
